GO term: amino acid transmembrane transport
Species: Candida tropicalis MYA-3404
Database: Gene Ontology annotations
Description: The process in which an amino acid is transported across a membrane.
Identifier: GO:0003333
Synonyms: amino acid membrane transport
Parent terms: is a amino acid transport; is a transmembrane transport
Child terms with annotated genes: proline transmembrane transport (1); amino acid import across plasma membrane (1); L-alpha-amino acid transmembrane transport (1)
Aspect: biological process
Evidence codes: IEA electronic annotation

Genes annotated directly: acts upstream of or within, IEA (39):
AAP1, AGP3, ALP1, CAN1, CAN2, CAN3, CTRG_00040, CTRG_00051, CTRG_00090, CTRG_00234, CTRG_01121, CTRG_01125, CTRG_01352, CTRG_01353, CTRG_02610, CTRG_02613, CTRG_03589, CTRG_03676, CTRG_03683, CTRG_04646, CTRG_05872, CTRG_06235, GAP1, GAP2, GAP4,
GAP5, GAP6, GNP1, GPT1, HIP1, HNM1, HNM3, HNM4, LYP1, MUP1, SSY1, TPO5, UGA4, UGA6
